autosomal dominant limb-girdle muscular dystrophy type 1G
Homo sapiens, GenCC gene-disease validity submissions

Identifier: MONDO:0012193

Genes (1):
- HNRNPDL (heterogeneous nuclear ribonucleoprotein D like): moderate (autosomal dominant, Ambry Genetics); strong (autosomal dominant, Labcorp Genetics (formerly Invitae)) PMID:24647604 PMID:30604053; supportive (autosomal dominant, Orphanet) PMID:24647604; strong (autosomal dominant, PanelApp Australia) PMID:24647604 PMID:31267206
